Set: peptidyl-proline hydroxylation
Species: Homo sapiens
Database: Harmonizome dataset GO Biological Process Annotations 2023
Description: The hydroxylation of peptidyl-proline to form peptidyl-hydroxyproline. (Gene Ontology, GO_0019511)
Link: http://amigo.geneontology.org/amigo/term/GO_0019511
Set type: biological process
Association: gene-biological process associations from curated gene annotations
Measurement: association by literature curation

Genes (11):
CRTAP, EGLN1, EGLN2, EGLN3, OGFOD1, P3H2, P4HA1, P4HA2, P4HA3, P4HB, P4HTM
